# Cleavage of the damaged purine

Organism: Homo sapiens
Source: Harmonizome dataset Reactome Pathways 2024
Set type: pathway
Association: protein-pathway associations from curated pathways
Measurement: association by literature curation

Genes (36):
- ACD (ACD shelterin complex subunit and telomerase recruitment factor)
- H2AB1 (H2A.B variant histone 1)
- H2AC14 (H2A clustered histone 14)
- H2AC18 (H2A clustered histone 18)
- H2AC20 (H2A clustered histone 20)
- H2AC4 (H2A clustered histone 4)
- H2AC6 (H2A clustered histone 6)
- H2AC7 (H2A clustered histone 7)
- H2AJ (H2A.J histone)
- H2AX (H2A.X variant histone)
- H2AZ2 (H2A.Z variant histone 2)
- H2BC1 (H2B clustered histone 1)
- H2BC11 (H2B clustered histone 11)
- H2BC12 (H2B clustered histone 12)
- H2BC12L (H2B clustered histone 12 like)
- H2BC13 (H2B clustered histone 13)
- H2BC14 (H2B clustered histone 14)
- H2BC15 (H2B clustered histone 15)
- H2BC17 (H2B clustered histone 17)
- H2BC21 (H2B clustered histone 21)
- H2BC26 (H2B clustered histone 26)
- H2BC3 (H2B clustered histone 3)
- H2BC4 (H2B clustered histone 4)
- H2BC5 (H2B clustered histone 5)
- H2BC9 (H2B clustered histone 9)
- H3-4 (H3.4 histone, cluster member)
- H4C1 (H4 clustered histone 1)
- MPG (N-methylpurine DNA glycosylase)
- MUTYH (mutY DNA glycosylase)
- NEIL3 (nei like DNA glycosylase 3)
- OGG1 (8-oxoguanine DNA glycosylase)
- POT1 (protection of telomeres 1)
- TERF1 (telomeric repeat binding factor 1)
- TERF2 (telomeric repeat binding factor 2)
- TERF2IP (TERF2 interacting protein)
- TINF2 (TERF1 interacting nuclear factor 2)

Link: https://reactome.org/PathwayBrowser/#/R-HSA-110331
